# NFKB1

Organism: Homo sapiens
Source: miEAA, TransmiR Transcription factors precursor

microRNAs (328):
hsa-mir-4645, hsa-mir-92b, hsa-mir-6738, hsa-mir-5687, hsa-mir-4799, hsa-mir-4633, hsa-mir-6818, hsa-mir-506, hsa-mir-4657, hsa-mir-4435-1, hsa-mir-497, hsa-mir-4531, hsa-mir-128-1, hsa-mir-4506, hsa-mir-4474, hsa-mir-30b, hsa-mir-4422, hsa-mir-4653, hsa-mir-5087, hsa-mir-6864, hsa-mir-766, hsa-mir-8085, hsa-mir-6780a, hsa-mir-4786, hsa-mir-4714,
hsa-mir-1302-2, hsa-mir-503, hsa-mir-4742, hsa-mir-211, hsa-mir-10396a, hsa-mir-4638, hsa-mir-4757, hsa-mir-7150, hsa-mir-4451, hsa-mir-181d, hsa-mir-127, hsa-mir-4706, hsa-mir-6737, hsa-mir-3665, hsa-mir-3199-2, hsa-mir-590, hsa-mir-1469, hsa-mir-6075, hsa-mir-33a, hsa-mir-8077, hsa-mir-378i, hsa-mir-7705, hsa-mir-5088, hsa-mir-3620, hsa-mir-3142,
hsa-mir-29b-1, hsa-mir-2467, hsa-mir-4514, hsa-mir-21, hsa-mir-6529, hsa-mir-362, hsa-mir-613, hsa-mir-429, hsa-mir-3128, hsa-mir-6794, hsa-mir-1181, hsa-mir-6799, hsa-mir-5690, hsa-mir-330, hsa-mir-4288, hsa-mir-12135, hsa-mir-3202-2, hsa-mir-100, hsa-mir-661, hsa-mir-340, hsa-mir-6848, hsa-mir-4258, hsa-mir-451b, hsa-mir-423, hsa-mir-4750,
hsa-mir-616, hsa-mir-4660, hsa-mir-3175, hsa-mir-3181, hsa-mir-148a, hsa-mir-6821, hsa-mir-548c, hsa-mir-6852, hsa-mir-124-3, hsa-mir-877, hsa-mir-101-2, hsa-mir-3121, hsa-mir-6879, hsa-mir-4749, hsa-mir-4793, hsa-mir-6835, hsa-mir-3188, hsa-mir-10395, hsa-mir-106b, hsa-mir-6859-1, hsa-mir-181c, hsa-mir-5194, hsa-mir-6889, hsa-mir-4493, hsa-mir-7976,
hsa-mir-921, hsa-mir-26b, hsa-mir-4317, hsa-mir-1302-10, hsa-mir-505, hsa-mir-4745, hsa-mir-500a, hsa-mir-6853, hsa-mir-219a-1, hsa-mir-1976, hsa-mir-9-1, hsa-mir-9-2, hsa-mir-4530, hsa-mir-3648-2, hsa-mir-448, hsa-mir-4773-1, hsa-mir-484, hsa-mir-6506, hsa-mir-663a, hsa-mir-635, hsa-mir-27a, hsa-mir-619, hsa-mir-1260b, hsa-mir-141, hsa-mir-4644,
hsa-mir-4747, hsa-mir-532, hsa-mir-25, hsa-mir-494, hsa-mir-4519, hsa-mir-6776, hsa-mir-4710, hsa-mir-492, hsa-mir-4477b, hsa-mir-4434, hsa-mir-200c, hsa-mir-10b, hsa-mir-7846, hsa-mir-4442, hsa-mir-10397, hsa-mir-150, hsa-mir-558, hsa-mir-607, hsa-mir-4639, hsa-mir-210, hsa-mir-378b, hsa-mir-1248, hsa-mir-199a-2, hsa-mir-3150a, hsa-mir-500b,
hsa-mir-12122, hsa-mir-125b-1, hsa-mir-34a, hsa-mir-3944, hsa-mir-3972, hsa-mir-24-1, hsa-mir-1302-4, hsa-mir-224, hsa-mir-3667, hsa-mir-611, hsa-mir-449a, hsa-mir-5010, hsa-mir-5697, hsa-mir-623, hsa-mir-200a, hsa-mir-583, hsa-mir-3926-1, hsa-mir-103a-1, hsa-mir-4794, hsa-mir-509-1, hsa-mir-7108, hsa-let-7i, hsa-mir-502, hsa-mir-1284, hsa-mir-6505,
hsa-mir-4797, hsa-mir-548s, hsa-mir-762, hsa-mir-6797, hsa-mir-6089-2, hsa-mir-544b, hsa-mir-660, hsa-mir-6791, hsa-let-7a-3, hsa-mir-4726, hsa-mir-5004, hsa-mir-6736, hsa-mir-942, hsa-mir-625, hsa-mir-4734, hsa-mir-6842, hsa-mir-4655, hsa-mir-6731, hsa-mir-4485, hsa-mir-4765, hsa-mir-425, hsa-mir-188, hsa-mir-200b, hsa-mir-644a, hsa-mir-6769b,
hsa-mir-4688, hsa-mir-615, hsa-mir-6838, hsa-mir-3910-2, hsa-mir-630, hsa-mir-4781, hsa-mir-765, hsa-mir-3074, hsa-mir-4665, hsa-mir-636, hsa-mir-12136, hsa-mir-146a, hsa-mir-1244-1, hsa-mir-3190, hsa-mir-6798, hsa-mir-548aw, hsa-mir-6840, hsa-mir-129-2, hsa-mir-1276, hsa-mir-30c-2, hsa-mir-1200, hsa-mir-6728, hsa-mir-6499, hsa-mir-5581, hsa-mir-3143,
hsa-mir-4641, hsa-mir-93, hsa-mir-4452, hsa-mir-548v, hsa-mir-6769a, hsa-mir-718, hsa-mir-3200, hsa-mir-3662, hsa-mir-10393, hsa-mir-640, hsa-mir-12114, hsa-mir-1236, hsa-mir-6766, hsa-mir-548a-1, hsa-mir-17, hsa-mir-555, hsa-mir-4425, hsa-mir-7706, hsa-mir-1286, hsa-mir-5684, hsa-mir-214, hsa-mir-601, hsa-mir-7703, hsa-mir-6817, hsa-mir-4505,
hsa-mir-1908, hsa-mir-3941, hsa-mir-5190, hsa-mir-3198-2, hsa-mir-98, hsa-mir-4435-2, hsa-mir-6832, hsa-mir-501, hsa-mir-136, hsa-mir-146b, hsa-mir-6717, hsa-mir-5698, hsa-mir-3146, hsa-mir-24-2, hsa-mir-4270, hsa-mir-5680, hsa-mir-23b, hsa-mir-10398, hsa-mir-449c, hsa-mir-6752, hsa-mir-6716, hsa-mir-4526, hsa-mir-3675, hsa-mir-4473, hsa-mir-6859-3,
hsa-mir-6782, hsa-mir-29a, hsa-mir-1825, hsa-mir-6825, hsa-mir-4527, hsa-mir-195, hsa-mir-3191, hsa-mir-301a, hsa-mir-365a, hsa-mir-6165, hsa-mir-6883, hsa-mir-4482, hsa-mir-6881, hsa-mir-4511, hsa-mir-4454, hsa-mir-1227, hsa-mir-6837, hsa-mir-6789, hsa-mir-130a, hsa-let-7b, hsa-mir-548ac, hsa-mir-28, hsa-mir-4480, hsa-mir-4690, hsa-mir-193a,
hsa-mir-29c, hsa-mir-1537, hsa-mir-627, hsa-mir-424, hsa-mir-6746, hsa-mir-155, hsa-mir-27b, hsa-mir-6132, hsa-mir-193b, hsa-let-7f-2, hsa-mir-449b, hsa-mir-6788, hsa-mir-6816, hsa-mir-6810, hsa-mir-1226, hsa-mir-6865, hsa-mir-6891, hsa-mir-2909, hsa-mir-6513, hsa-mir-4751, hsa-mir-4329, hsa-mir-6732, hsa-mir-29b-2, hsa-mir-4648, hsa-mir-5700,
hsa-mir-23a, hsa-mir-6089-1, hsa-mir-4709
